# GOBP_NEGATIVE_REGULATION_OF_ALPHA_BETA_T_CELL_DIFFERENTIATION

Organism: Homo sapiens
Source: MSigDB 2026.2.Hs, GO biological process

negative regulation of alpha-beta T cell differentiation

Members (26):
RUNX3 ASCL2 TNFSF4 ZBTB7B SOCS1 TNFSF18 ANXA1 TBX21 SOCS5 SMAD7 SLC4A2 IL2 CBFB IHH JAK3 STAT5A HMGB1 RC3H2 FOXP3 RUNX1 LGALS1 LOXL3 GLI3 ZC3H12A CD69
RC3H1

Exact source: GO:0046639
